Organism: Homo sapiens
Source: miEAA, NPInter mature

microRNAs (27):
hsa-miR-873-5p, hsa-miR-4306, hsa-miR-16-2-3p, hsa-miR-635, hsa-miR-2278, hsa-miR-4322, hsa-miR-4282, hsa-miR-1226-3p, hsa-miR-3129-5p, hsa-miR-7-1-3p, hsa-miR-620, hsa-miR-532-3p, hsa-miR-1270, hsa-miR-590-3p, hsa-miR-1298-5p, hsa-miR-185-3p, hsa-miR-374b-3p, hsa-miR-758-3p, hsa-miR-338-3p, hsa-miR-3170, hsa-miR-374a-3p, hsa-miR-3139, hsa-miR-371a-3p, hsa-miR-335-3p, hsa-miR-216a-3p,
hsa-miR-141-3p, hsa-miR-195-3p

microRNA set: NBN
